Organism: Saccharomyces cerevisiae S288C
Source: Gene Ontology annotations
Aspect: biological process
Evidence codes: IBA biological aspect of ancestor; IDA direct assay

Genes annotated directly (4):
- DDI1 (Ddi1p): involved in, IDA PMID:41530178
- RBD2 (putative rhomboid protease RBD2): involved in, IDA PMID:41530178
- YME1 (i-AAA protease YME1): involved in, IDA PMID:29138251
- YPF1 (aspartic endopeptidase): involved in, IBA

GO term: membrane protein proteolysis
The proteolytic cleavage of a transmembrane protein leading to the release of its intracellular or ecto-domains.
Identifier: GO:0033619
Parent terms: is a proteolysis
